Cell type: Basal progenitor cell, Breast
Species: Homo sapiens
Database: CellMarker 2.0
Cell Ontology: CL:0002327
Papers: Profiling of normal and malignant breast tissue show CD44high/CD24low phenotype as a predominant stem/progenitor marker when used in combination with Ep-CAM/CD49f markers. BMC cancer 2013 (PMID 23768049)
Tissue: Breast
Condition: normal

Marker genes (4):
- CD24 (CD24 molecule): experiment (PMID 23768049)
- CD44 (CD44 molecule (IN blood group)): experiment (PMID 23768049)
- EPCAM (epithelial cell adhesion molecule): experiment (PMID 23768049)
- ITGA6 (integrin subunit alpha 6): reported as CD49f; experiment (PMID 23768049)
